Organism: Homo sapiens
Source: Enrichr library lncHUB lncRNA Co-Expression
Set type: genes whose expression correlates most with the named gene across public RNA-seq samples
Resource: https://amp.pharm.mssm.edu/lnchub/

Genes (100):
ADRB1, STEAP2, ADCY2, RDH11, MIA3, CREB3L4, WASF3, CSGALNACT1, CHRNA2, SLC15A2, MLC1, FRMPD3, LRIG1, CUX2, PCNX4, HOXB13, RWDD2A, CAMKK2, TRIM68, PRKD1, CTNND2, CHST9, NDRG3, NAAA, ZNF614,
ASTN2, CDYL2, SLC25A26, SLC30A4, RFX4, ZNF761, RNF41, ZNF615, NFIX, TAOK3, LIFR, SH3RF1, ZNF532, CAB39L, KLK3, PGM3, SEC22C, TLCD5, ZBTB20, FBXO25, HDHD2, OR51C1, KCNN2, PPM1K, TXNDC16,
CPNE4, PRR16, GOLM1, GFAP, KIF5C, CPE, TRIM36, KLK4, TRPM4, SLC4A4, KCND3, REPS2, NWD1, DCLK2, DPY19L3, ARFGEF3, ACACA, ANO7, TTC6, OPHN1, PNPLA7, SORD, NEDD4L, PDE9A, MBOAT2,
PPP3CA, FAM13C, SPOCK1, ZNF350, DTNA, SPDEF, VPS26B, APH1B, RAB3B, NKX3-1, ARHGEF26, ABCC4, SLC45A3, APPL2, PDLIM5, TMEM121B, TMPRSS2, OR51E2, PABPC1L2A, ZNF613, HIPK2, ZBTB16, PABPC1L2B, DHRS7, LUZP2

Gene set: AQP4-AS1
